Organism: Mus musculus
Source: MSigDB 2026.2.Mm, Mammalian Phenotype Ontology

Members (12):
Aspm, AU040320, Ccdc28a, Cep70, Henmt1, Hipk4, Ido1, Kcng4, Pfn4, Ppp1cc, Prm2, Wipf3

Gene list: MP_SMALL_SPERM_HEAD
reduced size of the head segment of the sperm cell
Exact source: MP:0009235
